# GO0004568 chitinase activity

Organism: Homo sapiens
Source: miEAA, miRWalk GO mature

microRNAs (1):
hsa-miR-335-5p
